Organism: Mus musculus
Source: miEAA, miRTarBase mature

microRNAs (22):
- mmu-miR-10a-5p
- mmu-miR-10b-5p
- mmu-miR-1195
- mmu-miR-1199-5p
- mmu-miR-139-5p
- mmu-miR-1928
- mmu-miR-221-3p
- mmu-miR-222-3p
- mmu-miR-298-5p
- mmu-miR-3082-5p
- mmu-miR-3089-5p
- mmu-miR-3102-5p
- mmu-miR-323-5p
- mmu-miR-338-3p
- mmu-miR-339-5p
- mmu-miR-363-5p
- mmu-miR-5135
- mmu-miR-706
- mmu-miR-709
- mmu-miR-759
- mmu-miR-804
- mmu-miR-876-5p

microRNA set: Spib
